Disease: hypomyelinating leukodystrophy 20
Species: Caenorhabditis elegans
Database: Alliance of Genome Resources disease annotations
Description: A hypomyelinating leukodystrophy characterized by progressive loss of developmental milestones starting at about 12 to 16 months of age after normal early development that has material basis in homozygous or compound heterozygous mutation in CNP on chromosome 17q21.2.
Identifier: DOID:0112153
Synonyms: CNP-RELATED CONDITION; HLD20
Parent terms: is a autosomal recessive disease; is a hypomyelinating leukodystrophy
Evidence codes: IEA electronic annotation

Associated genes (1):
- nonu-1 (Smr domain-containing protein): implicated via orthology, IEA based on CNP (Hsa)
